GO term: histone H3K27 dimethyltransferase activity
Species: Bos taurus
Database: Gene Ontology annotations
Description: Catalysis of the reaction: L-lysyl27-[histone H3] + 2 S-adenosyl-L-methionine = 2 H+ + N6,N6-dimethyl-L-lysyl27-[histone H3] + 2 S-adenosyl-L-homocysteine. This reaction is the successive addition of two methyl groups to the unmethylated lysine residue at position 27 of histone H3, producing histone H3K27me2.
Identifier: GO:0140952
Synonyms: histone H3-K27 dimethylase activity; histone H3K27 dimethylase activity; histone H3K27 mono/dimethylase activity; histone lysine N-dimethyltransferase activity (H3-K27 specific)
Parent terms: is a histone H3K27 methyltransferase activity
Aspect: molecular function
Evidence codes: IEA electronic annotation

Genes annotated directly (1):
- NSD3 (nuclear receptor binding SET domain protein 3): enables, IEA
